ELK1 22589737 ChIP-Seq MCF10A Human
Homo sapiens, Enrichr library ChEA 2022

Study: PMID:22589737
Set type: target genes near binding peaks of a transcription factor in ChIP experiments
Resource: https://maayanlab.cloud/chea3/

Genes (755):
AARSD1, ABCC12, ABCC3, ABHD2, ABI1, ABT1, ACAA1, ACHE, ACOT11, ACOT8, ACSL1, ACTB, ACTL7B, ACTN1, ACTN4, ACTR3, ACYP2, ADAMTS20, ADARB1, ADCY9, ADM, AJAP1, ALG9, ALKBH5, ANGPTL2,
ANKRD42, ANKRD46, ANXA1, ANXA2, ANXA3, ANXA5, AP1M1, APBB2, APIP, APTX, ARC, ARF4, ARFIP1, ARHGAP12, ARHGEF1, ARL6, ATAD2B, ATF7IP, ATM, ATP2B4, AZIN1, B3GAT3, B3GNT6, B4GALT1, BACH2,
BATF2, BBS4, BCAR1, BCL2L14, BEND5, BLM, BLNK, BLZF1, BPGM, BTBD2, BTD, BTG1, BUD31, CA12, CAB39, CACYBP, CADM2, CALR3, CAMK1G, CAMSAP1, CAP1, CAPN2, CAPN8, CASZ1, CBLB,
CBR4, CCBE1, CCDC126, CCDC3, CCDC47, CCL21, CD164, CD2BP2, CD44, CD93, CDC42EP3, CDCA7, CDCA7L, CDH18, CDH22, CDH23, CDH3, CDK7, CDKL3, CEBPB, CELSR3, CENPV, CGGBP1, CHAC2, CHCHD5,
CHGB, CHMP5, CHORDC1, CHUK, CHURC1, CIZ1, CLPX, CMC1, CMTM3, CNNM4, CNTNAP4, COG1, COG3, COG4, COL23A1, COPB2, COPS7A, COQ10B, COQ2, CORO1C, COX10, COX6A1, COX7A2, CPD, CSGALNACT1,
CSNK1D, CSNK2B, CTDSP1, CTNNB1, CTNNBIP1, CTTNBP2NL, CUL2, CWF19L2, CYFIP1, CYP24A1, DAD1, DAPK3, DCHS2, DCLK2, DCP1B, DCTN5, DCUN1D5, DDI1, DDOST, DDX21, DDX27, DDX60L, DGUOK, DHRS7B, DHX34,
DIXDC1, DNAJB6, DNAJB9, DOCK2, DPF3, DTX1, DUSP5, DYNC1I2, DYNC2LI1, EDN1, EEA1, EEF1B2, EFNB2, EGFL6, EGR1, EGR2, EGR3, EHHADH, EIF1AD, EIF2A, EIF2B2, EIF3H, EIF3L, EIF6, ELAC2,
EME1, EMG1, ENAH, EPB41, EPB41L4B, EPPK1, ERMP1, ERP27, ERRFI1, ETS2, F11R, FAM133B, FAM168B, FAM32A, FAM3A, FANCM, FASN, FBXO15, FBXO3, FBXO38, FBXO46, FBXO7, FCAMR, FCF1, FDPS,
FGF14, FHOD3, FIBIN, FLNA, FLNB, FOXJ2, FOXO3, FOXP4, FRRS1, GABARAPL2, GALC, GATAD1, GATAD2A, GEN1, GFRA1, GGA1, GIN1, GIPC2, GLS, GLYCTK, GNGT2, GOLGA7, GON4L, GPATCH4, GPM6A,
GPR142, GPR157, GPR39, GRPEL2, GRWD1, HARS2, HAS2, HAS3, HAT1, HDAC11, HELQ, HEXIM1, HIF1A, HINT3, HNRNPL, HOMER1, HPS1, HYPK, IER2, IER3IP1, IFNGR2, IFT70B, IGFBP7, IL12A, IL15,
IL24, ING2, ING4, INO80D, INPP4B, IPO4, IQGAP1, IRF3, IRS1, ISY1, ISYNA1, ITGAV, ITGB1BP1, ITPRIP, IYD, JAG1, JARID2, JUN, JUNB, KCNB1, KCNJ16, KCNK1, KCNK9, KCNN1, KCTD10,
KCTD16, KCTD20, KIAA2013, KIF26B, KIFC1, KLF12, KLF6, KLHDC4, KLHL20, KLHL28, KLHL38, KRT81, KRTAP5-1, LAMB3, LARS2, LCP2, LDLR, LENG8, LIMA1, LITAF, LNX1, LPGAT1, LRP10, LRP3, LRRC1,
LRRC17, LRRC8B, LSM8, LYRM7, MAD2L1BP, MAFB, MAGED1, MAGOH, MAK16, MAML1, MAML2, MAN1A2, MAN2C1, MAP3K13, MAP3K14, MAP3K7, MAPK4, MAPRE3, MATN1, MBOAT7, MCL1, MDH2, MDM4, MED11, MED13L,
MED17, MED18, MED19, MED29, MED8, MED9, MEGF8, MEIS1, MET, METTL14, MEX3B, MEX3C, MFN1, MIA3, MICAL2, MICALL1, MIOS, MLEC, MMADHC, MON1B, MORC3, MOSPD3, MPDU1, MPZL3, MRPL10,
MRPL24, MRPL54, MRPS12, MRPS14, MRPS18B, MRPS21, MRPS22, MRPS23, MSN, MSRB3, MSX2, MTMR4, MTR, MTRF1L, MUL1, MUS81, MX1, MYL6, MYO10, MYO5C, MYOF, MYRIP, MYSM1, MZF1, NAGK,
NCSTN, NDUFA13, NDUFAF1, NDUFC1, NDUFS5, NEDD4, NEK6, NES, NEUROG3, NFATC2, NGDN, NGFR, NGRN, NICN1, NIF3L1, NINJ1, NIP7, NLK, NPAS2, NPPB, NR1H2, NR2C1, NR3C2, NRCAM, NRP2,
NRSN1, NSMCE1, NSUN2, NT5DC3, NTSR1, NUCB2, NUDT21, NUDT5, NUP35, ODC1, ODF2, OFD1, OGFOD2, OGG1, OLFM1, ORM1, OSGEPL1, OSGIN2, OTC, OTOR, OXR1, PAIP2, PANK3, PAPLN, PARN,
PARP1, PARP3, PAXIP1, PCDH15, PCGF1, PCM1, PDCD11, PDE4DIP, PDGFC, PDLIM4, PDLIM5, PELI2, PER2, PERP, PFDN1, PFN1, PGBD4, PGM3, PHF23, PHF5A, PHLDB1, PIGB, PIH1D1, PIK3C2A, PIK3R1,
PKIA, PLB1, PLCD3, PLD5, PLEKHA2, PLEKHG2, PLEKHG3, PLEKHG6, PLOD1, PLOD3, PLP2, PLXDC2, PLXNB2, PMF1, PNN, POGZ, POLQ, POLR2K, PPA1, PPARGC1A, PPIF, PPIL1, PPL, PPME1, PPP2R1A,
PPP4R2, PRICKLE2, PRKCSH, PRL, PRPF18, PRSS22, PSMB1, PSMB3, PSMB4, PSMC5, PSMD8, PSME4, PTBP2, PTER, PTGS2, PTN, PTPN3, PTPRC, PYGB, RAB11A, RAB11B, RAB40AL, RAB43, RAD50, RAPGEF6,
RARB, RBM22, RBM8A, RBP2, RFC4, RGMA, RGS4, RGS7, RIN3, RIPK2, RND3, RNF144A, RNF167, RNF181, RNF20, RNF216, RNGTT, RORB, RORC, RPL19, RPL24, RPL26, RPL27, RPL27A, RPL30,
RPL32, RPL34, RPL37, RPL37A, RPL6, RPL7L1, RPRML, RPS14, RPS18, RPS19, RPS19BP1, RPS27A, RPS6, RPS6KA4, RRAS2, RSPH3, RSPO2, RSU1, RTN2, RWDD2B, SAP30BP, SCAND1, SCNM1, SCO1, SCYL3,
SDCBP2, SDF2, SEC14L1, SEC24C, SEMA3E, SERPINE1, SERPINH1, SERTAD1, SF3A3, SFI1, SHC1, SIGLEC15, SIX3, SLC13A4, SLC25A18, SLC25A32, SLC25A46, SLC27A6, SLC2A10, SLC35A4, SLC35A5, SLC38A10, SLC39A9, SLC44A3, SLC4A7,
SLC7A1, SLCO4A1, SMARCAD1, SMNDC1, SMYD2, SND1, SNIP1, SNRPB2, SNRPC, SNRPE, SNRPG, SNX18, SNX19, SNX31, SORL1, SPG11, SRF, SRFBP1, SSBP1, SST, ST3GAL4, STAC2, STK10, STK11IP, STK38L,
SV2B, SYF2, SYT2, SYT5, TACC1, TAF1A, TAF7, TBC1D17, TBC1D22A, TBCE, TBX15, TBX3, TCF12, TCF7, TCP1, TEX261, TFAP4, TFCP2L1, TGFA, THAP5, THBS1, THG1L, THRB, THUMPD3, TIMM10,
TIMP2, TIPRL, TK2, TLE4, TLE6, TM9SF2, TMBIM6, TMCC3, TMCO5A, TMEM128, TMEM184C, TMEM44, TMEM67, TMPPE, TMTC4, TMX1, TNFAIP3, TNFSF18, TNK2, TNKS2, TNPO3, TNR, TNXB, TOMM40L, TOP3A,
TP53RK, TPCN1, TPD52L2, TPRKB, TPX2, TRA2B, TRAPPC6B, TRAPPC9, TRIM15, TRIM8, TSG101, TSLIG1, TSPAN3, TSPAN6, TSPAN9, TSR1, TSSC4, TTC1, TTC32, TTC7B, TUFT1, U2AF2, UBE2V1, UBL7, UBLCP1,
UBOX5, UBTD2, UBXN2B, UBXN8, UFC1, UFM1, UGT1A1, ULK4, UQCRFS1, UQCRH, USE1, USF1, USP36, UTP18, UTP3, UVRAG, VDAC3, VGLL3, VPS33B, VPS41, WAC, WDR55, WDR5B, WNK1, WRAP53,
WWTR1, XAB2, XRCC4, XRCC5, YBX1, YIPF6, YKT6, YWHAZ, ZBTB4, ZBTB7B, ZC3H13, ZDHHC14, ZFHX3, ZFP36L2, ZFP57, ZFYVE16, ZIC5, ZKSCAN3, ZMPSTE24, ZMYND8, ZNF12, ZNF121, ZNF175, ZNF184, ZNF197,
ZNF214, ZNF226, ZNF227, ZNF230, ZNF384, ZNF394, ZNF408, ZNF45, ZNF490, ZNF516, ZNF543, ZNF548, ZNF557, ZNF562, ZNF585A, ZNF585B, ZNF586, ZNF599, ZNF679, ZNF684, ZNF696, ZNF780A, ZNF791, ZNF839, ZNF84,
ZNRF4, ZRANB2, ZSCAN16, ZSCAN22, ZSWIM7
